# Human adenovirus 19 ORF3 (gene: E4)

Organism: Homo sapiens
Source: Enrichr library Virus-Host PPI P-HIPSTer 2020
Set type: human proteins that interact, or are predicted to interact, with a virus or viral protein
Resource: http://phipster.org/

Genes (20):
- B2M (beta-2-microglobulin)
- TP53 (tumor protein p53)
- CD8A (CD8 subunit alpha)
- SQSTM1 (sequestosome 1)
- VCAM1 (vascular cell adhesion molecule 1)
- STAT3 (signal transducer and activator of transcription 3)
- GRB2 (growth factor receptor bound protein 2)
- SUMO1 (small ubiquitin like modifier 1)
- FN1 (fibronectin 1)
- CTNNB1 (catenin beta 1)
- ELAVL1 (ELAV like RNA binding protein 1)
- SUMO2 (small ubiquitin like modifier 2)
- STAT1 (signal transducer and activator of transcription 1)
- APP (amyloid beta precursor protein)
- UBD (ubiquitin like modifier D)
- PFAS (phosphoribosylformylglycinamidine synthase)
- NPM1 (nucleophosmin 1)
- ESR1 (estrogen receptor 1)
- EGFR (epidermal growth factor receptor)
- SRC (SRC proto-oncogene, non-receptor tyrosine kinase)
